HLA-DRB4 (Homo sapiens): relations recorded in MSigDB transcription factor motif sets

HLA-DRB4 has its expression controlled by MYOD1.